Disease: autosomal recessive nonsyndromic deafness 119
Species: Xenopus tropicalis
Database: Alliance of Genome Resources disease annotations
Description: An autosomal recessive nonsyndromic deafness characterized by mild to profound sensorineural hearing loss that has material basis in compound heterozygous mutation in the AFG2B gene on chromosome 15q21.
Identifier: DOID:0070673
Synonyms: autosomal recessive deafness 119; DFNB119; HEARING LOSS, AUTOSOMAL RECESSIVE 119
Parent terms: is a autosomal recessive nonsyndromic deafness
Evidence codes: IEA electronic annotation

Associated genes (1):
- afg2b (AFG2 AAA ATPase homolog B): implicated via orthology, IEA based on AFG2B (Hsa)
